GO0007178 transmembrane receptor protein serine threonine kinase signaling pathway
Mus musculus, miEAA, miRWalk GO mature

microRNAs (30):
mmu-let-7b-5p, mmu-miR-106b-5p, mmu-miR-122-5p, mmu-miR-136-5p, mmu-miR-145a-5p, mmu-miR-149-5p, mmu-miR-15a-5p, mmu-miR-17-5p, mmu-miR-181a-5p, mmu-miR-19b-3p, mmu-miR-20a-5p, mmu-miR-210-3p, mmu-miR-24-3p, mmu-miR-26a-5p, mmu-miR-297a-5p, mmu-miR-29b-3p, mmu-miR-301b-3p, mmu-miR-30e-5p, mmu-miR-324-3p, mmu-miR-340-5p, mmu-miR-362-5p, mmu-miR-370-3p, mmu-miR-425-5p, mmu-miR-451a, mmu-miR-455-3p,
mmu-miR-503-5p, mmu-miR-541-5p, mmu-miR-7b-5p, mmu-miR-9-5p, mmu-miR-93-5p
